GO term: ursodeoxycholate 7-beta-dehydrogenase (NAD+) activity
Species: Drosophila melanogaster
Database: Gene Ontology annotations
Description: Catalysis of the reaction: NAD+ + ursodeoxycholate = 7-oxolithocholate + H+ + NADH.
Identifier: GO:0106283
Parent terms: is a steroid dehydrogenase activity, acting on the CH-OH group of donors, NAD or NADP as acceptor
Aspect: molecular function
Evidence codes: EXP inferred from experiment

Genes annotated directly (1):
- scu (scully): enables, EXP PMID:12917011
